Organism: Homo sapiens
Source: Harmonizome dataset DisGeNET Gene-Disease Associations
Set type: disease
Association: gene-disease associations curated from genetic association studies
Measurement: genetic association by data aggregation from genome-wide association and other genetic association studies

Genes (33):
- ABCB1 (ATP binding cassette subfamily B member 1)
- ACKR1 (atypical chemokine receptor 1 (Duffy blood group))
- ALB (albumin)
- APOL1 (apolipoprotein L1)
- CLU (clusterin)
- CRP (C-reactive protein)
- CYP2B6 (cytochrome P450 family 2 subfamily B member 6)
- CYP2D6 (cytochrome P450 family 2 subfamily D member 6 (gene/pseudogene))
- CYP3A5 (cytochrome P450 family 3 subfamily A member 5)
- GH1 (growth hormone 1)
- GSTA1 (glutathione S-transferase alpha 1)
- GSTK1 (glutathione S-transferase kappa 1)
- GSTM1 (glutathione S-transferase mu 1)
- GSTP1 (glutathione S-transferase pi 1)
- GSTT1 (glutathione S-transferase theta 1)
- GTF2IRD1 (GTF2I repeat domain containing 1)
- HLA-DRB1 (major histocompatibility complex, class II, DR beta 1)
- HSPG2 (heparan sulfate proteoglycan 2)
- IL1A (interleukin 1 alpha)
- IL1B (interleukin 1 beta)
- IL1R1 (interleukin 1 receptor type 1)
- IL1RN (interleukin 1 receptor antagonist)
- KCNK5 (potassium two pore domain channel subfamily K member 5)
- LIPA (lipase A, lysosomal acid type)
- MECP2 (methyl-CpG binding protein 2)
- NQO1 (NAD(P)H quinone dehydrogenase 1)
- RBM45 (RNA binding motif protein 45)
- SLCO6A1 (solute carrier organic anion transporter family member 6A1)
- SYNM (synemin)
- TAS2R43 (taste 2 receptor member 43)
- TBC1D9 (TBC1 domain family member 9)
- TNF (tumor necrosis factor)
- TP53 (tumor protein p53)

Gene list: Balkan Nephropathy
An interstitial nephritis endemic to the regions along the Danube river, in the modern countries of Croatia, Bosnia and Herzegovina, Serbia, Romania and Bulgaria. (Human Disease Ontology, DOID_3052)
Link: https://www.disgenet.org/browser/0/1/0/C0004698
